Organism: Homo sapiens
Source: Enrichr library BioPlex 2017
Set type: proteins that physically interact with the named protein or belong to its complex
Resource: http://bioplex.hms.harvard.edu/

Genes (19):
COPS3, OXT, MRM1, COPS6, TSGA10IP, AVP, COPS2, PYCARD, SYCE3, PRAMEF17, RGS20, VHL, TRIM44, COPS8, IKZF1, PRAME, KLHDC3, KLHDC2, GLMN

Gene set: CUL2
